# large intestine

Organism: Homo sapiens
Source: Harmonizome dataset TISSUES Text-mining Tissue Protein Expression Evidence Scores
Set type: tissue
Association: protein-tissue associations from automated text-mining of biomedical literature
Measurement: association by text-mining

The more terminal division of the vertebrate intestine that is wider and shorter than the small intestine, typically divided into cecum, colon, and rectum, and concerned especially with the resorption of water and the formation of feces. (BRENDA Tissue and Enzyme Source Ontology, BTO_0000706)

Genes (1646):
APOLD1, KLK3, TP53, KRAS, MLH1, NRAS, ABCB1, HRAS, PTGS2, MUC2, MSH2, TNF, MPO, TYMS, CASP3, APC, CDH1, PYY, CDX2, CD79A, CCND1, CALCOCO2, IL1B, GAST, TSKU,
TAC1, VIP, OCLN, BAX, CD4, EGFR, AKT1, CFTR, ALB, SI, KRT20, INS, SST, ZNF135, TJP1, TOP1, GCG, ODC1, PCNA, IL6, NTS, GSTA1, CDKN1A, SAMM50, NQO1,
GSTA2, GSTA4, ALPG, ALPP, ALPL, GSTA3, CXCL8, TNFSF10, LCT, HNF4A, CLDN1, MSH6, IL10, CLDN7, MUC5B, CSN1S1, TLR4, BIRC5, SMUG1, TFF3, PPARG, KRT7, ANXA5, VDR, SLC26A3,
MUC1, CD44, DNAH8, LGR5, MMP7, PARP1, SOD2, TGFB1, ABCC3, CA7, SRC, PMS2, CASP8, JUN, IGF1, ABCG2, FOS, BCL2L1, CAT, CRP, CCK, GRP, MLN, CTNNB1, HTR3A,
CDKN2A, STAT3, PIK3CA, CYP3A4, ICAM1, PROM1, DPP4, ERBB2, UGT1A1, MMP2, SMAD4, CHGA, CASP9, PPY, GPX2, MMP9, GUSB, CLDN4, TYMP, GPX1, CDX1, TLR2, DPYD, FN1, ABCC2,
CALCA, TACR2, NOD2, DKKL1, IKZF3, ACP3, HMGB1, TLR5, HDAC9, MUC3A, CEACAM6, VEGFA, NR1I2, GPX4, GUCY2C, SLC35A2, CDK2, CYP1A1, EPCAM, ENO2, GPX5, NFKBIA, NXN, ITGA2, ACHE,
SLC15A1, UGT1A10, B3GAT2, MTOR, PTEN, SLC10A2, ALPI, LTF, FOXP3, UGT1A6, CEACAM1, FASLG, UGT1A8, MGAM, CD34, TSPO, CEACAM5, CCL20, IL2, CDK4, NPR1, UGT1A9, MUC4, MYD88, NPY,
SLC16A1, HSPA4, STX2, TACR1, NOX1, CHEK1, CCNB1, DNTT, DNMT3B, FURIN, KIT, TF, TGFBR2, MUC6, UGT1A7, GSTP1, SELE, MRPS7, FTH1, UGT1A5, SLC10A1, NR1H4, DECR1, NPS, GOT2,
FTL, CYP1A2, NPC1L1, CD68, LEP, LGALS7, UGT1A4, IL17C, H2AX, HPR, UGT1A3, ESR1, MSH3, HP, RAB1A, NOS2, CD86, ST8SIA2, F2RL1, MUTYH, APOB, LYZ, REEP5, IGFBP3, SUMF2,
CLDN3, AXIN1, B4GALT5, PIGR, IGF2, GLB1, SYP, PLAU, IGF1R, TRPV1, PPARA, LOX, KNG1, CXCL1, HSD11B2, MET, TNFRSF10B, PPIG, HIF1A, F2, AQP8, GAL, PMS1, ACTB, CCL2,
TFF2, SCNN1G, GHRL, EDNRB, CYP27B1, CALB2, DNMT1, ACTG1, MGMT, SCRT1, GSK3B, CD6, RUNX3, RAC1, ZHX2, FLT1, CDK1, NR3C2, HSP90AA1, PGF, CA9, PTGS1, HMOX1, CCKBR, MYC,
RAC3, TNFRSF1A, POMC, SLC11A2, ATP4A, HBA2, AHR, ESR2, ATP12A, XIAP, GSTM2, NCAM1, ITGAM, HPGD, HNF1A, MAPK8, AKR7A3, SLCO2B1, CAV1, RET, KLF4, H3-3B, H3-3A, H3-7, AREG,
GAPDH, CARD17P, BCL2, STX1A, CDKN1B, TIMP1, IFNA1, STAT1, MYLK, KCNN4, HBA1, ENPP7, SRCIN1, ABCC1, MADCAM1, IL4, ANPEP, AQP3, PLA2G1B, DIABLO, AFP, MIR21, SAA1, KDR, PDPN,
IGHV3-30, B2M, SLC5A8, NR3C1, LAP3, SELP, SLC36A1, PTGER4, ELAVL3, SYNE1, UPP1, HPGDS, GRPR, SULT1A1, MCM8, NAT1, TRPV6, SCNN1A, NOCT, DCLK1, HDAC1, CASR, SLC9A3, CDC25C, F3,
GOT1, VCAM1, CYP24A1, FFAR2, ERBB3, ERCC1, SLC4A4, CCR5, MAPK3, MDM2, SELENOS, ABCC4, EIF2AK3, CRH, LPA, LGALS3, NOXA1, GSTM1, ATM, KSR1, CYP2E1, PLG, CHAT, ALOX5, CXCL10,
CTSB, UGT2B4, SLC2A1, MGAT5, SLC14A2, IL1A, PER1, TFF1, FABP6, NOXO1, TFRC, EPHB2, FASN, MLNR, KRT18, FXYD3, MTHFR, CALB1, CAMP, ACE, CDH17, CALM3, CALM2, CALM1, GSR,
TES, LEF1, MKI67, CBS, PSAT1, CXCR2, AURKB, CD55, AXIN2, MIF, PTGDS, DEFB4A, TTR, CRYZ, PPARD, CTNND1, TERT, TLR9, NOTCH1, GNRH1, SLC2A2, KCNQ1, TAP1, RB1, KRT8,
JPT1, MIR145, FGF2, GLP2R, NTSR1, MX1, ITGAE, MAPK14, GGT1, SELL, HEPH, DCC, PLA2G2A, RAG2, CHFR, SLC6A4, CSF2, EDNRA, BCHE, CXCL2, SLCO1B3, AIFM1, PER2, MMP1, PXN,
BRCA1, APAF1, NFE2L2, CNR1, TXN, LARS1, CASP7, S100G, GSTT4, TJP2, SMAD3, GSTT1, FGF7, NR1I3, APOA1, GSTT2, ZEB1, POR, CSK, RPSA, CCR6, GSTT2B, LY96, RNASEH2A, ILK,
CYP2B6, MUC13, BCL2L11, ANKRD11, BIRC3, FABP1, HLA-A, PTCH1, CTSD, STK11, HMGCR, SPINK1, IL17A, CDC42, FUT2, NHERF1, STAT6, CEACAM7, TCF7L2, B4GALNT2, C19orf48P, ELANE, GUCA2B, GIP, SMAD2,
FUT3, RDH11, SLC46A1, AQP1, MNX1, FGF19, CCL25, NAT2, NPPA, HSPD1, MUC17, ACADS, SOCS3, FHIT, IL23A, CA1, DCXR, MFGE8, KEAP1, NHERF2, AKR1B1, WNT5A, CHRFAM7A, CA2, GPA33,
MUC12, DHFR, PTPN11, PTPN12, MYLK3, NMU, PLK1, AVP, LBR, ADA, XRCC1, RELA, PDCD4, DEFA5, TRAC, FUT4, CXCR4, S100A9, EIF4E, SLC26A6, HDAC3, NLRP6, HDAC2, PTGES, SFRP1,
JAK2, EZR, PTPA, WNT3A, TIMP2, CXCL12, TNC, SAT1, CYBRD1, APP, AKR1B10, PRNP, IL18, MTTP, TOB1, SLC25A16, PRRC2A, GPBAR1, KCNMA1, SRSF1, MCRIP2, NOD1, IDO1, HGF, PTPRD,
HLA-B, FADD, TMPRSS2, PBK, NF1, ADM, KCNE3, OLFM4, RARB, MIR192, RASSF1, FABP2, BECN1, LCN2, AQP4, ATG16L1, G6PD, CASD1, SGK1, CD5, CACNA1G, PKM, MMP3, NKX2-1, TLR3,
CYP1B1, IGFBP2, PDGFRA, ARSH, BSG, OGG1, SLC5A6, RAG1, GLS, HSF1, EDN3, REG3G, LGALS4, MIB1, AURKA, VEGFC, AMD1, IL13, AK6, MACC1, BRCA2, SAA2, WT1, GLS2, TNS1,
PER3, XAF1, MEP1A, EPHA2, TACR3, DUOX2, FPGS, PRF1, NOS3, NPPC, CD24, GZMB, IL1RN, EPGN, ABCA1, TNS4, CDK6, REG3A, CDC25A, TCERG1L, TFIP11, HOXB13, MLX, DKK1, TNFRSF1B,
MVP, HIC1, CDCP1, SCARB1, ST14, GDF15, FSCN1, WIF1, KLK2, REG4, SFRP2, ITGB1, TH, TSPAN8, NMT1, GLI1, ST6GAL1, ITGAL, FFAR4, CD59, CMA1, GALNT12, TST, SREBF2, TOLLIP,
MIR31, TIAM1, HDAC11, CPA5, BMPR1A, GGT2P, REL, CES1, RPP21, CCL3, SERPINE1, CLDN8, CTSS, AQP2, GART, PLAT, NT5E, FBXO17, HSPA1A, SCN10A, TNFRSF10A, PIDD1, CP, ANO1, EIF4EBP1,
C5AR1, PCYT1A, HMGA2, RETNLB, CGN, HPSE, HNF1B, MYRF, TIMP3, SULT1A4, F8, MIR215, LGALS1, IFNA2, IFNB1, BIRC2, IKBKB, XRCC6, CSE1L, UGT2B7, VWF, SARS1, SULT1B1, CYP7A1, LDHB,
AR, TCN2, CHKA, SIRT1, OPRM1, INSR, PRDX5, B3GAT1, SEBOX, FCGBP, TRPA1, CYP2W1, SLCO1B1, SLC40A1, GANC, SHH, EGR1, HBEGF, CA3, CCND3, COLCA1, POU2AF2, STX3, UMPS, SDC1,
TXNRD1, PRKDC, ATP11A, PAOX, PTK6, CES2, MLH3, KLK1, PPP2R1B, RBP2, REN, EDN1, GATA6, ADSL, ERCC2, CREB1, MAP4, PDYN, PTH, IRF1, HTR4, THBS1, COL18A1, SLC51B, B3GALT5,
IRAG1, RAD51, GDNF, HSD17B6, FOLH1, PTHLH, IFITM1, NEDD4, CXCR3, RXRA, PCLAF, ENDOG, APOA4, BCL9L, PCSK7, TSPAN7, SRY, CCR7, INSL5, CD80, DDIT3, ARHGEF1, P2RY2, MAPT, PIP,
REG1B, GPR119, SPTA1, NOS1, CALD1, LTBR, LALBA, ITGB4, CA4, C5AR2, ZBTB10, CCL13, BIRC7, BCL10, TREH, HAMP, ZXDC, S100A8, DLC1, PCSK6, CRABP1, SULT1C2, UCN, RNGTT, SP1,
DVL1, PTPN13, SCNN1B, MBD4, PYGB, PDZK1, CCKAR, CBL, ABCB4, PYGL, FGFR2, SFRP5, CXCL9, SOX10, FGF1, LCK, ELAVL1, PRTN3, TPM1, MARVELD2, PYGM, ANG, ABCG8, PRL, TEX30,
PNLIP, CD40, GADD45A, KRT19, TCF7, PLA2G4F, GANAB, CD19, FAXDC2, SLC18A3, MMP10, STK10, HSD11B1, TRPV5, FOLR1, NGF, KLF5, IL22, CDH2, KRT23, TGFB2, REG1A, RGS19, TRH, SLC22A1,
NEUROG1, IL2RA, CASP6, AMBP, MIR17, HSP90B1, RRBP1, CCL5, FAM3C, ADCYAP1, CAND2, ACOT13, RAB3D, FERMT1, SLC16A4, LIN28B, HLA-DMA, WNT1, ALOX12, TPH1, HLA-C, IGF2R, S100A4, BMI1, ANGPTL4,
ADCY2, IRAK1, SLC2A5, RXFP4, CNOT2, MTR, SELENOF, NEDD4L, IFNGR1, F11R, TBX1, SLC25A26, EREG, JUP, JUND, AMACR, FGF10, IFNG, DUT, KHSRP, SLC26A2, TJP3, TOP3A, CA12, NAPSA,
PTPRT, CD82, PTAFR, CTRC, ST6GALNAC1, FCGRT, EXOSC10, PGRMC1, VANGL1, KRT5, MST1, ISX, C3, MYCL, LTB4R, GPR35, DEFA6, SERPINB3, AMY2A, CPA1, CTRL, MPIG6B, SPINT1, STC1, SPP1,
CCL28, ETS1, RALA, CHPF, RETN, PGR, CRHR1, VIPR1, CBLIF, AGER, MSI1, HLTF, MAP2, ANXA2, VIM, LYVE1, RIPK3, SMAD7, GJA1, HFE, ITGB2, ATF3, CFLAR, TEF, YES1,
ABCG5, PPP1R14A, MYO5B, TAGLN, PSMC6, MS4A12, CYP4B1, SLC6A14, LAMP1, PRDX1, ALDH1A1, CTHRC1, WEE1, HNMT, CXCL14, CLCA1, CTLA4, UNG, XRCC3, SPHK1, APOC3, UCK2, PTPN1, DNM2, FOSL1,
TMPRSS15, H4C3, H4C2, H4C1, H4C6, H4C5, H4C4, H4C12, H4C11, H4C9, H4C8, H4C15, H4C14, PTTG1, PSG8, H4C13, H4C16, RGCC, SDF4, AKR1C3, SLC12A1, WNT10A, RHAG, SERPINC1, PRH1,
FUT6, XBP1, ST3GAL3, SLC5A7, HOXA4, DUOX1, PLCG1, WDHD1, IL11, MMP11, SLFN12, HRH1, PRAC1, HCAR2, BRAF, SPDEF, VCL, CCR3, RHOB, XDH, ACSL5, GSN, NOL3, PROCR, TKTL1,
TGM2, CADM1, HK1, SELPLG, FGFR4, UCK1, PIM3, TYR, MAPK9, NEU3, CDAN1, CXCL5, LITAF, IRAK3, UCKL1, BAG4, CD69, MTUS1, NME2, BAG1, PIK3C2A, PDE5A, ENG, TKT, TNFRSF12A,
PHB2, CFH, DACH1, HRH2, ZNF77, PRSS8, UBE2K, TNFSF15, CYP2C9, ENO1, PCCA, HSPA8, SLC5A5, BBC3, GHSR, ACTA1, CTSL, AGR2, SLC51A, CDSN, CISH, PLS1, TMPRSS4, SCGB1D1, TMSB4X,
LEPR, ERBB4, HPD, UCP1, HAND1, MAPK1, IL15, ATP7A, SLC19A2, RPS6KB1, ESAM, TCF4, RELB, RNASE3, IGF2BP1, PYCR1, MRAP, DSG2, SOCS2, CRHR2, SLC16A3, AKT2, HEXA, SLC6A6, SLC19A3,
SLC39A4, BEST2, PPP1R12A, CABLES1, DAPK1, DEFB1, WIPF2, EEF1A1, RER1, PPP2CA, LRRC25, PGLYRP3, ADAM17, FUT1, TRPM6, CDK8, DYRK1B, FOXM1, KCNK15, ZG16, TK1, DCK, ATP5PF, PHB1, TLR7,
CDH22, TFPI, ARRB1, IFITM3, PNOC, NONO, NFIB, SLCO6A1, CYP2D6, BUB1B, AKR1C1, TLR1, POU2AF3, FZD7, ATG7, TM9SF3, CD46, FAAH, CTSC, MEN1, NR5A2, MPG, GAA, CYP2D7, COASY,
CYB5A, FLOT1, MARS1, GLUL, S100P, FZD1, TYRO3, HTR1A, SLC30A5, SLCO2A1, NDRG1, NFIA, NBL1, BNIP3, SOX9, IGFBP7, RBP1, FHL2, CASK, IRS1, HEXB, SDHA, SLC14A1, UBE2S, S100A11,
HGFAC, ADRB3, MAPK12, STEAP1, NDUFA5, ANXA1, IRF6, GATA5, SLCO1A2, SEPTIN9, HDAC8, PRB2, SMPD1, FGD1, CALR, SLC2A7, NMB, NDRG2, UCP2, LTA4H, ST3GAL1, CLDN15, CEL, WNT2, XPA,
CHRM3, SLC3A1, SERPINB1, B4GALNT3, KLK6, NUP88, CLDN2, SMAGP, PTPN3, SULT1A2, TNFRSF6B, FXYD1, MEP1B, UGT2A1, UBD, TOX, CCR2, SND1, RNASEL, ALK, TRIM37, VIL1, TBXAS1, PRKN, ACE2,
SLC5A11, LAX1, COL3A1, SIM2, CYP2A6, SULT1A3, FAM107B, MBTPS1, TNIK, KLRK1, KCNN3, ATIC, MECOM, ABO, NFKB1, ALDH2, GNAT3, OTC, SOX2, PI3, ITGA4, THBD, ADHFE1, CDH3, NAGA,
TDG, DDX28, DKK4, APOE, DUOXA2, SLC16A5, RIPK1, JAK1, SLC60A2, ERAS, PRODH, ARHGEF17, TP73, ITGB7, CHI3L1, GGH, HDAC6, CES3, M6PR, IGFBP5, FLNA, HAS1, METAP2, CA6, SDC2,
ETV4, MMP14, IL10RA, MIR203A, HPN, GPX3, FOLR2, UROD, CHGB, TBX21, SNAI1, TRAF6, METAP1D, PTP4A1, NFIC, NLE1, SLC1A5, NFIX, RIPK2, ACVR2A, ANGPT2, HSP90AB1, GUCA2A, HSF4, MYB,
ITGA6, NGFR, F9, TGFBR1, LCA10, TEX10, TCEAL9, GLT1D1, DCAF12L2, PABPC1L, RPS6KL1, SLC35E1, TCEAL3, TCEAL6, TMC7, PSENEN, OR2B3, ZNF583, TMEFF2, ATF4, PRSS1, DKK3, MMD, PAK1, LSR,
PCSK9, CPB2, MIR146A, CLIC1, BCL9, FEN1, LDLR, SLC30A1, DERA, ITGAV, GSAP, TP63, CD209, LGALS8, MAP1LC3B, CLDN5, CEMIP, CANX, ABCC5, HPRT1, TRPC7, YWHAZ, CHST4, ACTN1, CCL11,
PITX1, PAX8, MIR137, CARTPT, MAP9, FMNL2, IHH, CYP2C19, MAP3K9, PDGFRB, TSLP, SP3, HLA-DRB1, RSPO1, LRP5, CCND2, IL32, BBS2, ALLC, CD40LG, DGCR8, ATP2A3, TKTL2, CD276, KAT5,
SLC5A2, RFC2, CYGB, MB, TLR10, RHD, PTGDR, ITGA5, SKP1, CASP2, BIK, AOX1, CTNNA1, MON1A, NEK8, GPR15LG, PINX1, DLL4, GRHL1, HOPX, NLRC4, ATR, RABEP2, MME, MMP8,
SLC15A3, ITGB6, MAEA, MDK, ARG1, BMP4, GNAS, PIGA, JAK3, SELENBP1, MMP13, IGLV2-14, SSTR2, HAND2, WDR20, FGFBP1, SLC39A11, MTDH, TMEM240, LRRC3B, CXCL3, CD27, ADAR, EIF2S1, CERS6,
MIR221, A4GALT, ADRA2A, CCNE1, BAD, NID1, HAS3, BBS9, FNDC3A, PPP1R15A, DMBT1, GH1, POLI, MYO1A, TRGV2, XPO1, GHRH, PTK2, RSPO2, HSPE1, UGT2B15, IL18BP, MGP, ACRBP, UBE4A,
JAG1, ITGA3, PPT1, PLA2G4E, ABCC13, BEND4, PKLR, LPAR2, ZFYVE9, CLCA4, RPS6, GNG4, IGFBP6, DLL1, KLF10, SENP2, SERPINA4, FGFR3, CIAPIN1, PHF20, CD58, NOTO, CDA, HNRNPA1, PHLPP2,
AASDHPPT, TICAM2, USF2, ATG5, IRF3, ROCK1, NLRP3, PDZK1IP1, IFT38, SCG2, GRB2, WNT2B, THY1, NME1-NME2, DVL3, MIR19A, BTC, MMP12, ITGA9, GHR, FZD10, SLC9A2, PMEPA1, CCL7, TFDP3,
STOM, E2F4, MICA, GPR39, SAMD5, EPHB4, F7, PDRG1, LUM, SH3PXD2B, CCL4, NELFCD, HTR3D, STAT5B, CDKN1C, PROS1, ADAMDEC1, ICAM3, SUMO1, PRKAR2B, USF1, SOAT2, HSD17B2, HPX, LZTS2,
KLK14, TRMT9B, ZBTB49, KLRB1, PDCL2, APOBEC1, FLT3, SLC27A4, ZEB2, GSS, NPTXR, ALDH3A1, EIF3A, CD163, TLR8, SLC30A4, CPB1, HOXA13, RBCK1, GP2, HTRA2, CD63, CD83, CD38, CILK1,
KCNG1, PIGM, CAV2, IL10RB, ARHGEF7, IER3, MMP28, AKR1C4, CLCA2, PDE4A, FBN2, ARHGAP11A, ASCL2, SULT1E1, NME1, ICAM2, FGFR1, LAMB2, ENC1, EFNA1, CR1, MAP7, DTX1, PHLPP1, SLC44A4,
PTPRJ, PLA2G10, DEFB104B, STK26, KLHL21, P2RY6, CTH, NANOG, SLC23A1, PDGFB, DYNLRB1, MBL2, CD1D, FAT1, CXCL11, ITLN1, ERN2, TLR6, CYP26A1, TUBA1A, SMO, RPS19BP1, HDC, WASHC4, HLA-G,
MIR22, HMGCS2, UGCG, SMS, SLC34A2, MYOF, NOX3, LATS1, IRS2, FFAR1, IRGM, MAP2K1, APRT, TIA1, CXCR1, CES4A, SLC15A4, PATZ1, EID2B, RTL8C, NBPF10
